positive regulation of mesenchymal cell proliferation
Homo sapiens, Harmonizome dataset GO Biological Process Annotations 2015

The process of activating or increasing the rate or extent of mesenchymal cell proliferation. Mesenchymal cells are loosely organized embryonic cells. (Gene Ontology, GO_0002053)

Link: http://amigo.geneontology.org/amigo/term/GO:0002053
Set type: biological process

Genes (36):
ARHGAP5, BMPR1A, CHRD, CTNNB1, FBXW4, FGF9, FGFR1, FGFR2, FOXF1, FOXP2, GAS1, IFNG, IHH, IRS1, IRS2, KDR, LRP5, LRP6, MYC, MYCN, PDGFA, PRRX1, PRRX2, SHH, SHOX2,
SIX1, SMO, SOX9, STAT1, TBX1, TBX18, TGFBR2, TP63, VEGFA, WNT2, WNT5A
